# 3-dehydro-L-gulonate-6-phosphate decarboxylase activity

Organism: Escherichia coli K-12
Source: Gene Ontology annotations
Aspect: molecular function
Evidence codes: IBA biological aspect of ancestor; IDA direct assay; IEA electronic annotation

Catalysis of the reaction: 3-dehydro-L-gulonate 6-phosphate + H+ = L-xylulose 5-phosphate + CO2.

Genes annotated directly (2):
- sgbH (3-keto-L-gulonate-6-phosphate decarboxylase SgbH): enables, IDA PMID:11741871; IEA; IBA
- ulaD (3-keto-L-gulonate-6-phosphate decarboxylase UlaD): enables, IDA PMID:11741871; IEA; IBA

Identifier: GO:0033982
Parent terms: is a carboxy-lyase activity
